# PMC12697907-ADVS-12-e07451-s002.xlsx-ST4F_MR-pan-cancer-out-Unnamed_2_NR3C2

Organism: Homo sapiens
Source: Harmonizome dataset Rummagene Transcription Factor Associations 2026
Set type: transcription factor
Association: gene-transcription factor associations from automated text-mining of biomedical literature
Measurement: association by text-mining

Genes (113):
AIMP1, ANKLE1, APOBEC3G, ASAH2B, BANF1, BCAS4, C20orf204, CALHM6, CALR, CCDC66, CCHCR1, CCNA2, CDC25B, CDK10, CENPN, CFL2, CKB, CNKSR1, COA8, COQ2, CORO1B, CSNK2A2, CTLA4, CTSS, CTSW,
DRAM2, DRAP1, ERAP2, ERGIC3, FADS1, FADS2, FARSA, FES, FIBP, GCSH, GDI2, GIMAP4, GPR160, GSTM4, HAUS2, HLA-B, HLA-C, HLA-DPA1, HLA-DQA2, HLA-DQB1, HLA-DRB1, HLA-DRB5, HNRNPL, IRF5, KANSL1,
KIAA0513, KRT1, LINC02210-CRHR1, MAD1L1, MAP2K1, MDM4, MICB, MMAB, MMP24OS, MOSPD3, MPI, MRM2, MRPL20, MRPL48, MRPS21, NBPF3, P4HA2, PABPC4, PADI4, PARP1, PDLIM1, PDLIM4, PDS5B, PIM1, PMPCA,
POLDIP3, POLI, POLR1H, PPP1R14B, PPP2R3C, PSMA4, RAB29, RAD54L2, RNASEH2C, RNASET2, RPL14, RPRD2, RPS11, RPS23, RPS26, RPS6KB2, RUVBL1, SAAL1, SCIMP, SEMA4D, SERPINF1, SMC2, SPATA33, SRP14, SSBP4,
STMN3, SYTL3, TAP2, TBCK, TFAP4, THEM4, TMEM258, TRIM4, TSTD1, TYMS, UNC50, XBP1, ZP3

Study: PMC12697907
